SP7 (Sp7 transcription factor) (part 1 of 2)
Homo sapiens, GTRD 20.06

Method: at least one ChIP-seq meta-cluster of the factor in the promoter, -1000 to +100 bp from the transcription start site

Bound genes (3381):
CDC6, GDF11, LOC101926964, REEP3, ACADM, KIFC2, CPTP, ENSG00000255159, ESYT2, GOSR1, KCTD3, PFKM, ANKRD20A5P, ENSG00000267001, VPS35L, LINC00467, IQCH, PDLIM1, ZBTB4, EXOSC2, CCDC97, SACM1L, CMC4, KCNK10, RNPS1,
KLHL17, NAT9, GFM2, SMARCA4, KANSL1, AP001178.1, AC103952.1, SOWAHC, ENSG00000248235, PANK3, PRKAR2B, NBPF12, ARL1, NDUFB2, IER5L, ARHGAP11B-DT, ZNF227, ZNF555, AL117378.2, DNAJB2, BTG2-DT, PHLDB2, RNF216P1, ENSG00000224579, TEX14,
CCDC86, ACVR1, SEPTIN6, MRTFB, ENSG00000120709, ENSG00000213761, PRELID3BP5, GALNT11, C10orf143, BLOC1S1, RNVU1-28, ENSG00000283485, PEX13, ENSG00000254854, SPOP, FAM222B, AC005614.1, RASSF2, ENSG00000212127, SYNPO, BOD1L1, EPM2A, MAPK8, SIRT6, KLRK1,
SLC33A1, PICK1, DBNDD1, ODAD2, SSTR5-AS1, SNAP25-AS1, ENTPD4, PNP, PLAU, LINC01549, LINC02454, RPL18, KANSL3, DST, PDCD6IPP2, PTDSS2, RBM28, TMBIM4, ADRA1D, MCL1, CAPNS1, TRDMT1, CYB561A3, ERBB3, PDF,
CFAP206, GPR199P, IFTAP, STX16, MAPKAPK5, TPK1, CYB5R2, BLCAP, PRUNE1, ENSG00000268133, ENSG00000271874, TFIP11, THEM6, ENSG00000228903, DNAJC28, PDCD7, STAM2, HELZ2, PLIN3, ENSG00000255045, OLFM1, GPR161, SLMAP, PRPF40B, DLGAP1-AS6,
DTD2, ATG4B, AC079313.2, GORASP2, SNX29, CAPZA2, CEROX1, ENSG00000258086, CEP112, NXNL2, SMIM10, ENTPD1-AS1, AC016773.1, WDR62, RAB40C, PTGFRN, XPO5, ELOVL6, GTF2IP12, NDUFA13, LUCAT1, EFNA5, AC008738.1, DLC1, RNFT1-DT,
GID8, APPBP2, ANKRD24, SAMM50, NOXA1, EIF3E, PHF12, ENSG00000271361, UBE3C, ZC3H12C, INHBA-AS1, GRPEL2, SSNA1, ENSG00000235042, TXNIP, EHBP1, ENSG00000259608, EP400P1, FAM156A, ENSG00000280155, YBX3, ARL8B, FITM2, AL139246.4, ADNP,
TTC9, SDHD, VKORC1L1, THSD4, MIR3174, LRIG3-DT, BZW2, ENSG00000234928, HESX1, RNA5SP283, TCEANC, EIF2B3, TECR, STYX, ZNF271P, BAZ2A, MIR4799, ENSG00000186184, EIF4E2, RTEL1-TNFRSF6B, IL15RA, ZFP14, UNC93B1, EVA1B, MTHFD1L,
IL6R, AC005837.4, BHLHE40-AS1, UBE2H, COX17, AC008897.2, SELENOW, LGALS7, MTMR9, PLA2G4C, SYCP2L, DBIL5P, KCTD7, STUB1, PAPOLA, TGFBI, HIPK1, ITGA7, TBC1D1, RPS6KA1, TSR1, HINT1, MYCBP2, OLFM2, FILIP1,
FAM149B1, TBCA, POLR2C, STARD4, TRAPPC3, MITF, MYB, IGF2BP1, NPHP3, TRAM2-AS1, PHB1, ZNF860, NAGLU, SUPV3L1, ENSG00000260430, SIK3, ENSG00000267299, STRA6, PPP4R3B, AGL, PLCB4, FBXL3, HOOK2, SEPTIN10, BBOX1-AS1,
CORO7-PAM16, H4C2, PPP1R14C, ASPHD1, NCBP2, MGST1, AC068234.3, ENSG00000156273, DECR2, GPAT3, PUSL1, RBM45, CPOX, CWF19L1, ZNF821, SHC4, ENSG00000255104, ZC3H7A, RNF11, STAG3L4, NUDCD3, CAMKK1, SMCO4, FBXO27, VMAC,
BAG2, NUTM1, AC137630.3, GOLGA5, MAN2B2, MRPS16, WIPI2, SH3GLB2, ACAD10, GTF3C3, YTHDC1, LINC01562, AAR2, DNAJC24, RPL26L1-AS1, SGO2, AC110285.6, BRF2, SMG1P3, PECR, LOC124904769, EEA1, NHERF2, AOAH, TMEM37,
RNF150, MACF1, PPP2R3B, SLC22A5, SUSD1, ZFHX4, BMPR1B, STMN3, SMS, RRAGC, MIR5695, ENSG00000220804, CORO7, LRP1, NDUFAF1, EIF2B5, TVP23B, MIGA2, LZTFL1, SLC19A1, DPP8, COPB2, LEAP2, NOP10, SRCAP,
HDHD5-AS1, NRBP1, FAM124A, CCL4, MYO10, U2SURP, HACD2, GNAO1-DT, CNN3, NEK9, BBX, SLC44A1, TRAPPC2B, ANKRD1, ENSG00000004866, NDUFAF2, ENSG00000267952, H1-10, NOG, ZNF493, DYRK2, IMPDH2, NEXN, SLC30A10, BABAM2,
ENSG00000272459, RPL7P50, MIR2113HG, TLE5, GGPS1, RPS3, LDHA, AL592494.2, USP30, ENSG00000144455, VLDLR-AS1, LINC02029, KCNJ11, MAP3K5, ICMT-DT, PURG, GCLC, FAM43A, RABGAP1L, ENSG00000228432, SLC25A12, WDR91, PRKRA, ENSG00000259404, CABLES2,
BRD10, ENSG00000231188, ENSG00000272438, ANP32E, ATAD2, RPS4X, AL161640.1, ROR1, VWA8, ZBTB21, PRIMPOL, TTC23, DBNDD2, ARHGAP1, PLEC, CCDC169, MIR3681HG, EDEM1, MDM2, ABRACL, STXBP5L, MOB4, ACTR8, ENSG00000241690, NBEA,
KDM5C, BORCS7, ABCB9, ENSG00000279829, PAQR8, WDR36, LOC124904154, AL606970.1, SVOP, SMAD2, AHCY, ZFHX3, FANK1-AS1, UBE2R2, TAB3, NIBAN3, MAPK4, ENSG00000276302, FSTL3, GDF9, LARP1, ENSG00000174840, PROCA1, GJA3, ENSG00000215154,
CARHSP1-DT, YIF1B, NPM1P25, MAD1L1, TMEM169, RPL37A, LINC02609, ARHGEF7, CNOT10, ATXN7L1, MKRN3, ENSG00000234193, TBC1D24, KPNA6, ETFB, NEK2, SIX2, PROZ, ENSG00000272657, ENSG00000245526, ZNF639, CMC2, AGA, RHOBTB2, MAPK6,
SMIM10L2B, NEMP1, ZFP36, ATG4C, MYCBP2-AS1, THAP4, LMF1, ZNF408, PLCXD1, ADPRS, CLCN3, METTL18, PLEKHM1P1, ENSG00000269961, SCUBE1-AS1, CREB5, TXNL1, DCTN5, C15orf62, USP22, ENSG00000249069, ARID4B, ZNF286A, FBXL14, RUNX1T1,
GPR85, GLI3, LAMB2, ENDOV, ENSG00000258404, PSMC3, HPS4, CELSR2, DYNC1I2, ENSG00000272894, VPS72, LRCH4, HEXIM1, WDR24, ENSG00000276784, DEDD2, TRIM46, UFSP2, PIGO-AS1, ORC4, EXOC2, CDIPT, MED12L, ZNF217, SIN3B,
MFSD1, COX4I1, ENSG00000151327, ENSG00000235354, ZNF473, CCNJL, DYNLRB2, VTI1B, CIDECP1, JPX, SEMA5B, GTF2B, MEF2C, DRG1, GRID1-AS2, EMC3, SPATA33, ANGEL1, RN7SKP51, LDLR, BTG2, CANX, LMNA, TAF3, TAF10,
B3GALNT2, NOX5, MBD6, ENSG00000260927, RN7SL524P, GARS1, KRT7, MIR6860, RPL8P5, ZBTB8A, NSFL1C, RPL37A-DT, LINC02891, BFSP1, ENSG00000259843, ENSG00000253552, CLPB, PHYHIP, SNORA13, AL133396.2, DOCK11, PCLAF, PDIK1L, DUS1L, TLE6,
SDHAF1, AHCYL1, GID4, EVI5, TBPL1, TEFM, PGAP1, WDR70, N4BP2L1, CTNNA1-AS1, GPNMB, ADGRF4, WDR47, TMEM25, DNAJC9-AS1, FOXD1, RUVBL1, ENSG00000228917, ENSG00000261514, PPP1R35, CYP2E1, AMPH, IRF2BP2, ENSG00000267986, AC008686.1,
ENSG00000280194, FOXL1, FAAP20, NUP133, RN7SL208P, AL356488.2, MAP2K1, ENSG00000227540, SNHG12, CCBE1, VPS9D1, RESF1, AL139246.5, YTHDC2, STOML1, ENSG00000275011, CORO2A, ARB2A, STX11, SPOCK2, NSRP1, PKIB, OSBP2, LINC01775, NECTIN2,
SSTR5, CDK18, MAP3K21, S100A2, TFDP2, HNRNPDL, NDUFA2, TLL2, ENSG00000254536, STK17A, ZFAND2B, MIR5091, RAB10, DNAI7, MIR4458HG, MLF2, WDCP, UTP4, LRPAP1, LINC01767, OSMR, NAPRT, ZBTB22, PRC1, LAS1L,
STX18, CPEB3, NR2C2, IL11RA, MIR1302-3, PLAAT1, NVL, LINC01431, LNX1-AS2, LRRC51, ENSG00000235189, CTSB, CHTF8, UBE2N, C17orf75, NR2F6, AL591845.1, MPND, C6orf58, DAO, MRPS24, PARK7, ARAP1, TSFM, HPSE,
LINC02870, TLCD5, SOAT1, CHCHD3, CCNC, PHF21B, GPT2, HSPBP1, MAN2A1, STPG1, SLC22A11, ADAMTS1, SLC38A7, MRPS28, ALG1, CCNI, RPL23AP79, CRIP1, SLC12A4, NBPF15, SRD5A3, AP001160.3, NDE1, ENSG00000176912, AGBL5,
HSD11B1-AS1, PEX3, POLR1HASP, ENSG00000254929, GNE, NAP1L4, CAMK4, FOSL2, SYTL2, TMEM170A, BCL7A, NDUFA10, VANGL1, NFIA, RB1, HSPE1, DNAJB7, MHENCR, SCG3, MTERF3, ENSG00000256164, AC091965.1, ENSG00000224032, TJP3, HSPD1,
LNX1, SALL2, CNPPD1, TMED7, MECOM, LARGE2, ENSG00000263620, AC022098.4, AL034548.1, FAM3C, CCDC25, TENT4A, LINC01585, MSANTD3, PPM1H, PINK1, NMRAL2P, MED9, NDUFA12, WAS, CPS1, ADRM1, RPRD1A, ENSG00000273677, GZF1,
RBKS, ZNF30, MAP2K5, DAB1, UBE3B, TCF4, RPAP1, U2AF2, ZKSCAN8, CBX7, ENSG00000218173, G0S2, TMEM35B, RNU6-107P, C1QBP, IGF2BP3, LRRC42, NEURL1, TLK1, ENSG00000237945, SHKBP1, ZNF827, RWDD1, GNG12-AS1, ENSG00000267140,
KMT2B, SLC7A6, GARIN5A, ATP13A1, AC110285.5, INTS14, ACTMAP, HYAL2, EYA1, MTUS1, LOC124904522, AVPR1B, MCF2L, PRRT4, TCEA2, MAP7D1, DRAP1, AC139493.2, MIR3913-1, PDS5A, CLK3, MIS18A, ENSG00000225981, ZNF436-AS1, HMGCR,
ENSG00000256632, GOLGA3, TMEM255A, CCT2, SSH1, MAP2K7, POLE4, ENSG00000215878, CFAP74, LOC101928782, ENSG00000234967, ENSG00000280303, SNRNP27, LOC124909376, NEURL1-AS1, HMGA2, ENSG00000263809, ANKRD36, ELOA, PPP2CB, ENSG00000280607, PATZ1, AL023881.1, MARCHF9, PRPF18,
ENSG00000271616, TNK2, THOC2, DCLRE1C, SPRYD4, MCM3, LINC00869, RPL36A-HNRNPH2, NCOA7, ZNF225-AS1, SHARPIN, TATDN2, ENSG00000267375, MAZ, TBC1D16, SVIL-AS1, TP53TG5, RIN3, AC103724.3, RETREG2, MIR3197, MAP2K2, VPS54, DDX51, POLD1,
ZNF644, HELZ, ENSG00000242242, KLHDC10, FAM107B, TBL3, ISOC1, STRN, AC015726.1, AC092944.1, DOLK, LRFN2, COL4A5, RPL36, ENSG00000223725, SNRPB2, CLDN14-AS1, LINC02093, ATF3, MIR4648, MAN1C1, ACTBL2, MTIF2, ATP9B, CFAP36,
MYL12-AS1, H1-4, AC121761.2, GMNN, NOTCH2, FBXW8, ERCC8, NEMP2-DT, AL160006.1, PIH1D2, DACH1, MYH10, BACE2, GSTO1, NDRG2, ENSG00000224321, ENSG00000259349, PCID2, DICER1, ZBED3-AS1, RPRD1B, EXOSC5, TGFB3, NREP, ZNF503-AS1,
LRPPRC, ENSG00000214145, XYLT2, ENSG00000225205, CRADD, TLE4, ENSG00000165121, MRPL2, LINC01275, NUDT19, AL157904.1, LLGL2, ABR, MGAT5B, ENSG00000257135, SSBP3, HDLBP, DIABLO, EPB41L2, GMPR, ENSG00000279086, ANP32B, TIMM29, ZSCAN25, SOX13,
PAFAH2, TGIF1, SNORA16A, CHILL1, FNTB, ENSG00000233797, CDIPTOSP, ASCC1, ENSG00000272762, ADNP2, C19orf53, ARHGEF19, HLA-DMA, AL357314.1, LUZP1, TYMS, ABHD16A, SPRED2, AC009961.1, LOC105371240, MILIP, TMCC2, VPS11, PYCR2, ELMO1,
NECTIN3, SYCE3, NUBP1, WFDC21P, BRD3OS, RHOT1, AL591222.1, PAXBP1, IL17RB, SPC24, ATAD3A, SH3GLB1, LINC02168, AC010735.2, RPS16, STEEP1, YWHAH, PALD1, AGGF1, AC027682.4, LINC02172, PRRX2, MED4, CASC3, YIPF2,
ZNF839, C3orf52, MTG1, TACO1, TBCD, ALKBH3-AS1, DNAJC25-GNG10, SIPA1L1, NEMP2, SPHK2, CMTM3, IRF9, C20orf141, MCRS1, MIR575, ENSG00000278822, ASB6, RPL36A, PCBP2, ADIPOR1, TTC23L-AS1, NDUFC1, KNOP1, ZBTB7C, PRKAG2,
CRACR2B, RHOBTB3, AC087521.3, DONSON, AF129075.2, KLF16, CABLES1, FRRS1, SPAG8, MCUB, KDM5B, FANCE, TES, KIAA2013, AKIRIN2, CHID1, ZNF180, AC139530.3, YAE1-DT, WDFY3, MPST, TUBGCP5, SPPL3, HOXB9, FRAT2,
GRAMD1B, CCDC159, GTSF1, USP32, SKIC2, NSMCE2, LENG8, MARCHF5, TMBIM6, PLAT, DTX3, VANGL2, PTPN21, LRRC57, AC073530.1, UBR2, NR4A1, TEF, AP001062.2, ENSG00000259132, BRIP1, ATP1A1-AS1, GATAD2A, LINC01128, TAF11,
RASGRP1, VAV3, DDX1, MAPK6-DT, RBPMS-AS1, RP9, TMEM87A, ENSG00000255552, SELENBP1, LTBP1, APC2, SECISBP2L, COA6, TAF4B, GABPB2, LRRC71, DUSP6, CENPE, MAPKAPK5-AS1, KLF6, PNCK, RCOR1, CDKL4, AHCYL2, DLX4,
KAT2B, ZNF599, TPMT, PMP22, AC098934.4, VIRMA, AC011815.1, COL4A6, ACBD4, PREP, C2orf92, TOLLIP-DT, BICRA, ENSG00000273106, PGBD2, LIMA1, APRT, PKNOX1, BRPF1, APIP, B3GNT4, PHC3, FAIM, PML, PLEKHG3,
PLGRKT, NDUFC2, ACTR1B, TUBB4B, RABGAP1L-DT, INSM1, ZCCHC24, PSTK, P3H2, NDUFB1P2, RAD51C, BMI1, ZNF200, PSMB7, NR2F2, ANGPTL2, CCNG2, IQCC, TCFL5, MRPL42, AFG2B, PLCE1, ABHD14B, ENSG00000273269, NEO1,
ZNF76, SAMD11, ALG1L9P, MAP3K3, PPP1R7, DZIP1L, GFRA3, EIF4A2, LINC01750, ITGB5, RUBCN, RNF32-DT, MTMR14, ACBD7, PLEKHM1, OMA1, SMAD7, H2AZ2-DT, SLC38A4-AS1, RNF213-AS1, RAB11FIP3, GFRA2, SF3B6, IZUMO4, RINT1,
CEP170, CGA, CEACAM7, METTL9, ENSG00000229989, TRIM33, NOC4L, PELI3, ENSG00000159216, PTMS, AL049648.1, LINC03100, SMARCAL1, ATL1, RRAS2, STAU1, MYO1B-AS1, PARP16, AL133260.2, TBC1D5, KLC4, JOSD2, PRMT5, CDC42, MGST2,
NEK1, TFDP1, AC004771.3, AJUBA, TCHP, SSR1, CDC42BPA, TTC39C, RNVU1-2, ZNF165, NELFA, C7orf25, ENSG00000233509, TPRG1, WSB2, SCAMP2, DCXR, PHF19, SARM1, CCDC174, ZSCAN31, TMED7-TICAM2, NDUFA11, DCAF12, AC020978.4,
ENSG00000186448, PRMT5-DT, INTS6-AS1, EPCIP-AS1, AL732314.6, ZNF547, HSD17B12, AC073957.1, CARMIL2, P4HTM, PCSK7, ATAD3B, GPR107, TJP1, CDIP1, ZSCAN26, ENSG00000255145, EEFSEC, FBXO24, LUC7L3, BCAN-AS2, ECI2, ISG20L2, CRAT, DCDC1,
CRYGEP, AC115102.1, LOC124902769, ART5, ENSG00000204422, TSHZ3, ENSG00000257129, NCAM1-AS2, ENSG00000233547, UBR5, CDC42SE1, EDC3, RFESD, TDP1, LINC02709, APTX, FYTTD1, BEX4, ADGRL2, BCL2L2, ENSG00000243766, AC110769.2, ARHGAP28, KLF13, CTNNBL1,
ENSG00000260498, ARHGEF2, HECTD1, CBX4, ENSG00000224897, POLH, ENSG00000228624, XIST, TMCC3, CDCA2, ENSG00000267110, ENSG00000226803, ZNF608, NOTCH2NLA, AL645608.2, TIMM17B, PTGER2, MXD4, DPP9, CLUL1, PHF20, RAB35, AC098850.2, SERTAD4, CRELD2,
FAAH, MMS22L, ENSG00000279886, PAK1, GLA, GINS3, AC020765.2, ENSG00000259867, TMEM132A, EIF1AD, CYP46A1, HOXD8, AL109614.1, TWF1, RN7SL635P, PLD6, SLC8A2, AC104695.4, RPL34, PGM2, ENDOU, TRMU, ETV2, ENSG00000282996, AL049651.2,
LOC124903931, TMEM126A, TPM1, ENSG00000280265, SPTAN1, HELLS, SOCS4, KLHDC9, MTARC2, STAP2, GATA3, LOC124900414, BCL3, PRNP, LOC101929269, GPR18, NKAPD1, UQCC6, ENSG00000277511, CHDH, CCN2, TM9SF4, SIK2, SLC16A6, MAPK10,
LSG1, HAUS5-DT, LINC01411, ITPR1, ZMYM2, INO80C, ZSWIM8, ENSG00000259066, NOM1, MALAT1, C11orf68, AL162431.1, SMARCC1, DOC2A, PRRG2, GTF2H3, RHOF, SOCS5, DAB2IP, SEC14L1, IMP3P2, COP1, GUCD1, C17orf58, TSKU-AS1,
ICE2, FGD5-AS1, SLC4A8, INO80B-WBP1, KCNC1, LTBP3, PRECSIT, DNAJC21, DUSP18, LIFR, HOXC13, ZNF276, ENSG00000227227, ENSG00000280129, LINC01592, ENSG00000250362, POLM, ZSCAN12, SPATA24, CCDC107, ENSG00000254732, LUC7L, MMP25, BCYRN1, IL6ST,
SLC5A3, LYSET, PTX3, GET4, SLC36A4, RBPMS, MYL6B, RN7SL446P, BBS2, RDH10-AS1, MRPS31, PMS2P4, EMC1, RAD51D, AC123595.1, RAB11FIP4, LINC00667, ZDHHC5, BDP1, PRKACB, AC118553.1, KRT18, AC080013.5, SYVN1, TGOLN2,
CCDC157, PSMF1, AC009720.1, ZNHIT3, SLC61A1, ENSG00000245281, VAT1, TBC1D8B, RBBP5, GANC, POLR2M, SNRPD3, CRLF3, POLR2K, RAD54L, ZBTB17, SHISA5, CACNB3, CD47, ZNF501, CCL26, PDZD7, CPZ, ADSL, MMP15,
CHLSN, ZNF280C, AGO2, SLC11A2, TECPR1, DSTN, ENSG00000253695, BDH1, SLC6A8, OSBPL10, NOL9, PINX1, ENSG00000196295, KIF3B, TOM1L2, CARD10, AC245014.1, DEPP1, ENSG00000260778, RNU6-92P, VPS16, COMMD2, KLHL20, PCSK2, MTCO1P39,
AC010997.3, HLA-DQA1, PARN, UBAP1, GNAO1, LOC388282, CHTF18, MAOA, PRR4, AP3M2, LEF1, AC018761.2, KMT5C, SAXO5, STX16-NPEPL1, VXN, NCAM1, VRK3, PPFIA3, COL17A1, AL023806.1, JMJD4, ENSG00000279708, PWWP3A, ENSG00000270876,
ZMIZ1-AS1, MIR3912, RNF220, ZNF444, HOXB5, TRIM36, RNF214, CADM1-AS1, TTC38, CEP76, METTL15, DYNC2I1, ARHGAP45, COG7, PUM1, ENSG00000263627, RN7SKP91, YME1L1, MADD, GNAS, BCAS3, AC009133.2, ADGRB2, PGM5P2, HOXD10,
LY6G6D, PHF3, BSDC1, AL049780.2, ENSG00000249740, FAM174C, LMF2, CENPS-CORT, ENSG00000251508, TMEM150B, TANGO2, FTL, KRT8, EGLN3, SLC15A4, ZNF335, ENSG00000245322, ACAT2, PPP3CB, ITGB1-DT, HSD52, SEH1L, DISP3, RAB29, YARS2,
AP1G1, SNTB1, SYNM, NACAD, NBPF9, LINC00240, GFER, ENSG00000258465, SNRPE, AL357078.1, ENSG00000231770, KLHDC8B, MYO5C, NPHP3-ACAD11, SEPTIN1, SIX1, PCED1A, AC005096.1, NCAPH2, UTP6, SBK1, PSMG4, GALNTL5, VPS50, ENSG00000215790,
TRIM2, TMEM41A, SH3RF2, PTPDC1, AC078802.1, GTF2IP4, CNIH3, SLC39A3, ENSG00000273025, SLC9D1, ELL, MAGT1, ENSG00000225969, FANCD2, ZNF114, GUSBP2, RHBDF1, ENOPH1, FYN, LDB3, ENSG00000260669, TIPE1, E2F2, IFT46, GNAL,
MTO1, INTS12, TTC23L, VEGFA, ANXA2, AK6, POLE, AC024267.6, MYNN, ABHD12, ENSG00000275645, HEBP2, MBD5, AL645941.1, SREBF1, DHX40, LYST, PRKCI, ZNF48, CARM1, UBOX5, BLZF1, MRTO4, PABPC1, ENSG00000228791,
GNL3, ENSG00000180385, GALNT12, TBC1D4, SLC16A13, NAGPA, RN7SKP92, HAND2, C15orf61, SIVA1, KIF2A, LRRC75B, CDK5RAP1, TRIAP1, ZNF574, FGD6, SPRY2, ZBED3, VCPKMT, MIR6089, NSA2, RAB5IF, AKAP12, CFAP77, YAE1,
TMEM248, GTPBP2, COMMD4, PHRF1, NELFB, TANGO6, NRIP3-DT, LY6K, UBE2I, WDR26, ACAP3, ENTPD6, TRABD2B, ZNF202, GALK2, DNAJC18, FLJ33534, CCDC169-SOHLH2, AC130343.2, MYBPHL, ENSG00000267228, OAT, RPL15, CARHSP1, MRPS18B,
SCRIB, NCBP2AS2, SNHG11, ENSG00000278982, DHRS4-AS1, EDC4, PITPNM2, PGM3, TNPO1P3, RPL26L1, MSANTD2-AS1, GFI1, GTF2A1-AS1, DUSP5, NUPR1, ENSG00000260729, SNX30-DT, AAGAB, AL451042.1, LOC105369885, HMGN1, DYNC2I2, CSTPP1, PLEKHG1, PTBP1,
TCF7L2, CCDC14, LRRC8D, AXL, MEIS2, LIG3, AC093904.1, ENSG00000248222, UBAC2, ZCCHC2, PTTG1, AC243547.2, RNU6-920P, AC124067.1, TMEM217, CMBL, ATPAF2, MAP4K1, H4C8, IARS1, SYMPK, MYL12B, TDRKH-AS1, ENSG00000203546, FTCDNL1
